Organism: Saccharomyces cerevisiae S288C
Source: Gene Ontology annotations
Aspect: biological process
Evidence codes: RCA reviewed computational analysis

Genes annotated directly: involved in, RCA (10):
- URA1 (dihydroorotate dehydrogenase)
- URA10 (orotate phosphoribosyltransferase URA10)
- URA2 (bifunctional carbamoylphosphate synthetase/aspartate transcarbamylase)
- URA3 (orotidine-5'-phosphate decarboxylase)
- URA4 (dihydroorotase)
- URA5 (orotate phosphoribosyltransferase URA5)
- URA6 (bifunctional uridylate/adenylate kinase)
- URA7 (CTP synthase URA7)
- URA8 (CTP synthase URA8)
- YNK1 (nucleoside diphosphate kinase)

Further genes annotated to more specific terms (6):
CDD1, DAS2, FCY1, FUR1, URH1, URK1

GO term: pyrimidine ribonucleotide biosynthetic process
The chemical reactions and pathways resulting in the formation of a pyrimidine ribonucleotide, a compound consisting of nucleoside (a pyrimidine base linked to a ribose sugar) esterified with a phosphate group at either the 3' or 5'-hydroxyl group of the sugar.
Identifier: GO:0009220
Synonyms: pyrimidine ribonucleotide anabolism; pyrimidine ribonucleotide biosynthesis; pyrimidine ribonucleotide formation; pyrimidine ribonucleotide synthesis
Parent terms: is a pyrimidine nucleotide biosynthetic process; is a pyrimidine ribonucleotide metabolic process; is a ribonucleotide biosynthetic process
Child terms with annotated genes: UMP biosynthetic process (10); UDP biosynthetic process (1); UTP biosynthetic process (1); CTP biosynthetic process (5); CMP biosynthetic process (2); pyrimidine ribonucleotide salvage (8); CDP biosynthetic process (1)
